# DNA transposition (GO:0006313)

Organism: Homo sapiens
Source: miEAA, GO Annotations indirect mature

microRNAs (1):
- hsa-miR-96-5p
